Organism: Mus musculus
Source: Gene Ontology annotations
Aspect: molecular function
Evidence codes: IBA biological aspect of ancestor; IDA direct assay; IEA electronic annotation; ISO sequence orthology; ISS sequence or structural similarity; TAS traceable author statement

Genes annotated directly (10):
- Abcf1 (ATP-binding cassette, sub-family F member 1): enables, ISS; ISO
- Boll (boule homolog, RNA binding protein): enables, IBA; IEA; ISO
- Ctif: enables, IBA
- Dazl (deleted in azoospermia-like): enables, IDA PMID:16001084; IBA; ISO
- Dhx29 (DExH-box helicase 29): enables, IEA; ISO
- Larp1 (La ribonucleoprotein 1, translational regulator): enables, ISS; IEA; ISO
- Mif4gd (MIF4G domain containing): enables, IBA
- Paip1 (polyadenylate binding protein-interacting protein 1): enables, IBA; ISO
- Pcbp1 (poly(rC) binding protein 1): enables, TAS PMID:10455157
- Rps27l (ribosomal protein S27-like): enables, IEA; ISO

GO term: translation activator activity
Any of a group of soluble proteins functioning in the activation of ribosome-mediated translation of mRNA into a polypeptide.
Identifier: GO:0008494
Parent terms: is a translation regulator activity
